# paxillin

Organism: Homo sapiens
Source: Harmonizome dataset Phosphosite Textmining Biological Term Annotations
Set type: biological term
Association: protein-biological term associations by occurrence of biological term in abstracts of publications describing phosphosite on protein
Measurement: association by text-mining

Genes (70):
- ACTN1 (actinin alpha 1)
- ACTN4 (actinin alpha 4)
- ADD1 (adducin 1)
- AKT1 (AKT serine/threonine kinase 1)
- ARHGAP5 (Rho GTPase activating protein 5)
- ARHGEF2 (Rho/Rac guanine nucleotide exchange factor 2)
- ARHGEF7 (Rho guanine nucleotide exchange factor 7)
- BCAR1 (BCAR1 scaffold protein, Cas family member)
- CAV1 (caveolin 1)
- CFL1 (cofilin 1)
- CREB1 (cAMP responsive element binding protein 1)
- CRK (CRK proto-oncogene, adaptor protein)
- CRKL (CRK like proto-oncogene, adaptor protein)
- CSF1R (colony stimulating factor 1 receptor)
- CTNNB1 (catenin beta 1)
- CTTN (cortactin)
- DAB1 (DAB adaptor protein 1)
- DYNC1I2 (dynein cytoplasmic 1 intermediate chain 2)
- EPHB1 (EPH receptor B1)
- ERBB2 (erb-b2 receptor tyrosine kinase 2)
- FYN (FYN proto-oncogene, Src family tyrosine kinase)
- GIT1 (GIT ArfGAP 1)
- GIT2 (GIT ArfGAP 2)
- GRB7 (growth factor receptor bound protein 7)
- GSK3A (glycogen synthase kinase 3 alpha)
- GSK3B (glycogen synthase kinase 3 beta)
- ITGA3 (integrin subunit alpha 3)
- ITGA4 (integrin subunit alpha 4)
- ITGB1 (integrin subunit beta 1)
- JUN (Jun proto-oncogene, AP-1 transcription factor subunit)
- KDR (kinase insert domain receptor)
- KIRREL1 (kirre like nephrin family adhesion molecule 1)
- LPXN (leupaxin)
- MAGI1 (membrane associated guanylate kinase, WW and PDZ domain containing 1)
- MAPK1 (mitogen-activated protein kinase 1)
- MAPK14 (mitogen-activated protein kinase 14)
- MAPK3 (mitogen-activated protein kinase 3)
- MAPK8 (mitogen-activated protein kinase 8)
- MAPK9 (mitogen-activated protein kinase 9)
- MAPT (microtubule associated protein tau)
- MET (MET proto-oncogene, receptor tyrosine kinase)
- MYL12B (myosin light chain 12B)
- MYL9 (myosin light chain 9)
- NF2 (NF2, moesin-ezrin-radixin like (MERLIN) tumor suppressor)
- NPHS1 (NPHS1 adhesion molecule, nephrin)
- PAK1 (p21 (RAC1) activated kinase 1)
- PARVA (parvin alpha)
- PEAK1 (pseudopodium enriched atypical kinase 1)
- PECAM1 (platelet and endothelial cell adhesion molecule 1)
- PLCG1 (phospholipase C gamma 1)
- PRKAA2 (protein kinase AMP-activated catalytic subunit alpha 2)
- PRKCA (protein kinase C alpha)
- PRKD1 (protein kinase D1)
- PTEN (phosphatase and tensin homolog)
- PTK2 (protein tyrosine kinase 2)
- PTK2B (protein tyrosine kinase 2 beta)
- PTPN11 (protein tyrosine phosphatase non-receptor type 11)
- PTPRA (protein tyrosine phosphatase receptor type A)
- PVR (PVR cell adhesion molecule)
- PXN (paxillin)
- RACK1 (receptor for activated C kinase 1)
- SHC1 (SHC adaptor protein 1)
- SIRPA (signal regulatory protein alpha)
- SRC (SRC proto-oncogene, non-receptor tyrosine kinase)
- STK24 (serine/threonine kinase 24)
- TGFB1I1 (transforming growth factor beta 1 induced transcript 1)
- TP53 (tumor protein p53)
- VASP (vasodilator stimulated phosphoprotein)
- VCL (vinculin)
- WASL (WASP like actin nucleation promoting factor)
